positive regulation of cell cycle G2/M phase transition
Xenopus laevis, Gene Ontology annotations

Any signaling pathway that activates or increases the activity of a cell cycle cyclin-dependent protein kinase to modulate the switch from G2 phase to M phase of the cell cycle.

Identifier: GO:1902751
Synonyms: up regulation of cell cycle G2/M phase transition; up-regulation of cell cycle G2/M phase transition; upregulation of cell cycle G2/M phase transition
Parent terms: is a positive regulation of cell cycle phase transition; is a regulation of cell cycle G2/M phase transition
Regulates: positively regulates cell cycle G2/M phase transition
Child terms with annotated genes: positive regulation of G2/M transition of mitotic cell cycle (2)
Aspect: biological process
Evidence codes: IEA electronic annotation

Genes annotated directly: acts upstream of or within, IEA (8):
- cdc25b.S (cell division cycle 25B S homeolog)
- cdc25c.S (cell division cycle 25C S homeolog)
- XB5832479.L (provisional ortholog of cell division cycle 25C L homeolog)
- XB5832479.S (provisional ortholog of cell division cycle 25C S homeolog)
- cdc25c.L (cell division cycle 25C L homeolog)
- cdc25a.L (cell division cycle 25A L homeolog)
- cdc25a.S (cell division cycle 25A S homeolog)
- cdc25b.L (cell division cycle 25B L homeolog)

Further genes annotated to more specific terms (1):
ccnd1.L
